Kinase: AKT3 (AKT serine/threonine kinase 3)
Species: Homo sapiens
Database: KEA3, STRING library
Content: functional partners from STRING

Associated proteins (1891):
A1BG-AS1 ABCA5 ABCB1 ABCC9 ABI1 ABI2 ABI3 ABL1 ACIN1 ACTB ACTG1 ACTL6A ACTL6B ADAM17 ADCY1 ADCY2 ADCY3 ADCY4 ADCY5 ADCY6 ADCY7 ADCY8 ADCY9 ADGRE1 ADM2
ADPGK AFG3L2 AGO1 AGO2 AGO3 AGO4 AGPAT3 AGPAT4 AGRN AGT AIFM1 AK1 AK2 AKR1B1 AKT1 AKT1S1 AKT2 ALB ALDH3A1 ALDH3A2 ALDH3B2 ALG1 ALG11 ALG1L1P ALG1L2
ALG2 ALK ALS2 AMH ANK1 ANK2 ANK3 ANKAR ANKDD1A ANKDD1B ANKEF1 ANKHD1 ANKLE1 ANKRD1 ANKRD17 ANKRD2 ANKRD28 ANKRD42 ANKRD44 ANKRD52 ANKRD53 ANKRD60 ANKRD61 ANKRD65 ANKS6
ANXA5 APAF1 APC APC2 API5 APLP2 APOA1 APOE APP APPL1 AR ARAF ARF1 ARF3 ARF4 ARF5 ARF6 ARHGAP35 ARHGEF7 ARID1A ARID2 ARID4B ARL1 ARL10 ARL11
ARL13B ARL14 ARL15 ARL16 ARL17A ARL17B ARL3 ARL4A ARL4C ARL4D ARL5A ARL5B ARL5C ARL6 ARL8A ARL8B ARL9 ARMC2 ARRB1 ARRB2 ARVCF ASB14 ASB18 ASB7 ASCL4
ASZ1 ATAD2B ATCAY ATF2 ATF4 ATF6B ATG13 ATG4A ATG4D ATG5 ATG7 ATG9A ATM ATP7A ATP7B ATP8A2 ATR ATRX ATXN1 ATXN2 ATXN2L AURKA AURKB AXIN1 AXIN2
AZI2 B4GALNT4 BACE1 BAD BAG1 BARD1 BCL2 BCL2A1 BCL2L1 BCL2L11 BCL2L2 BCL9L BDNF BECN1 BIRC2 BIRC3 BIRC5 BIRC6 BIRC7 BIRC8 BLK BLNK BMF BMI1 BMP10
BMP15 BMP2 BMP3 BMP4 BMP5 BMP6 BMP7 BMP8A BMP8B BNIP3 BPTF BRAF BRCA1 BRCA2 BRD1 BRD2 BRD3 BRD4 BRD8 BRDT BRF1 BRF2 BRPF1 BRPF3 BTBD10
BTRC BUB1B-PAK6 C8B CACUL1 CALB2 CALM1 CALM2 CALM3 CAMK1 CAMK1D CAMK1G CAMK2A CAMK2B CAMK2D CAMK2G CAMK4 CAMKK1 CAP1 CAP2 CASK CASKIN2 CASP2 CASP3 CASP7 CASP8
CASP9 CAT CAV1 CBFB CBL CBLB CBLC CBLN2 CCDC88A CCDC88B CCDC88C CCNA2 CCNB1 CCNB2 CCND1 CCND2 CCND3 CCNE1 CCNE2 CCNG1 CCNG2 CCNH CD28 CD4 CD44
CD80 CD86 CDC25A CDC25B CDC25C CDC34 CDC37 CDC42 CDC45 CDC6 CDH1 CDH2 CDK1 CDK10 CDK14 CDK15 CDK16 CDK17 CDK18 CDK2 CDK20 CDK3 CDK4 CDK5 CDK6
CDK7 CDK9 CDKL1 CDKL2 CDKL4 CDKN1A CDKN1B CDKN2A CDKN2B CDKN2C CDKN2D CDKN3 CDS1 CDS2 CEBPA CEBPB CEBPG CECR2 CENPE CEP152 CEP170 CERS1 CERS2 CERS3 CERS4
CERS5 CERS6 CFL1 CFL2 CHEK1 CHEK2 CHKA CHKB CHRFAM7A CHRNA7 CHRNB1 CHRNE CHRNG CHUK CIB1 CIB3 CLIC1 CLIP3 CLIP4 CLK2 CLK4 CNKSR2 CNN2 CNN3 CNR1
COL11A1 COL1A1 COL1A2 COL2A1 COL3A1 COL4A1 COL4A2 COL4A4 COL4A5 COL4A6 COL5A1 COL5A3 COL9A2 CORO1A COX20 COX7A1 CPAP CPLANE2 CPSF4L CRB1 CRB2 CRBN CREB1 CREB3 CREB3L1
CREB3L2 CREB3L3 CREB3L4 CREB5 CREBBP CREM CRK CRKL CRTC1 CRTC2 CS CSF1R CSK CSNK1A1 CSNK1A1L CSNK1G2 CSNK2A1 CSNK2A2 CSNK2A3 CSNK2B CTLA4 CTNNB1 CTNND1 CTNND2 CTTNBP2
CUL1 CUL3 CXCL8 CXCR1 CXCR4 CYCS CYLD CYP19A1 CYTIP DAAM2 DAB1 DAB2 DAPK2 DAPK3 DAPP1 DCAF11 DCX DDIT4 DDX6 DENND1A DENND1B DEPDC5 DEPTOR DERL1 DERL2
DERL3 DGCR8 DHH DICER1 DIRAS1 DIRAS2 DIRAS3 DIS3 DIS3L DIS3L2 DLG1 DLG2 DLG3 DLG4 DLG5 DLK1 DMC1 DMTF1 DNAAF11 DNAJC27 DNAJC6 DNM3 DNTT DOCK4 DOK1
DOK2 DOK3 DOK4 DOK5 DOK6 DOK7 DOLPP1 DPY30 DRC8 DRD2 DROSHA DSTN DUSP1 DUSP12 DUSP15 DUSP16 DUSP19 DUSP26 DUSP4 DUSP5 DUSP6 DUSP8 DUT DVL1 DVL2
DVL3 DYNC1H1 DYRK1B E2F1 E2F2 E2F3 E2F4 E2F5 E2F7 EDA EDEM2 EDNRB EEF2 EFCAB7 EFHB EFNA1 EFNA2 EFNA3 EFNA4 EFNA5 EFNB1 EFNB2 EFNB3 EFTUD2 EGF
EGFLAM EGFR EGR1 EIF4B EIF4E EIF4EBP1 EIF4EBP2 EIF4G1 EIF4G2 EIF4G3 ELAVL4 EML4 EMSY ENAH ENO1 ENO2 EP300 EPAS1 EPS15 EPS15L1 ERAS ERBB2 ERBB3 ERBB4 ERBIN
ERI1 ERLEC1 ERO1B ESCO2 ESPN ESR1 ESRRB ETNK1 ETNK2 ETV1 ETV5 EVL EYA1 EYA4 EYS EZH1 EZH2 F2 F2RL3 FAM174C FBXW11 FBXW7 FCGR1BP FGF1 FGF11
FGF12 FGF13 FGF14 FGF16 FGF17 FGF19 FGF2 FGF22 FGF3 FGF4 FGF6 FGF7 FGF8 FGF9 FGFR1 FGFR2 FGFR3 FGFR4 FHIT FKBP10 FKBP11 FKBP14 FKBP15 FKBP1A FKBP1B
FKBP1C FKBP2 FKBP3 FKBP4 FKBP5 FKBP6 FKBP7 FKBP8 FKBP9 FLNA FLT1 FLT3 FLT4 FMN1 FMN2 FMNL1 FMR1 FN1 FNDC3B FOS FOXA1 FOXA2 FOXA3 FOXC1 FOXC2
FOXG1 FOXL2 FOXM1 FOXO1 FOXO3 FOXO4 FOXO6 FOXP1 FOXP3 FRAT1 FRAT2 FRK FRMPD2 FRS2 FRS3 FXR1 FXR2 FYN FZD1 FZD10 FZD2 FZD4 FZD5 FZD6 FZD7
FZD8 FZD9 G6PC2 GAB1 GAB4 GABPB2 GABRA6 GABRG2 GADD45A GAK GAPDH GAPDHS GART GAS7 GATA2 GATA3 GATA4 GBA2 GDF1 GDF10 GDF11 GDF15 GDF2 GDF3 GDF5
GDF6 GDF7 GDF9 GEM GET3 GFAP GFUS GGT2P GGTLC3 GJA3 GLO1 GLRX GMPR GMPR2 GNA11 GNAI1 GNAQ GNAS GNAZ GNB1 GNB2 GNB3 GNB4 GNB5 GNG10
GNG11 GNG12 GNG13 GNG2 GNG3 GNG4 GNG5 GNG7 GNG8 GNGT1 GNGT2 GNRHR GOPC GPM6B GPN2 GPX2 GPX4 GPX5 GPX7 GPX8 GRAP GRAP2 GRAPL GRB10 GRB2
GRIA2 GRID2IP GRIN1 GRIN2A GRIN3A GRIP1 GRIP2 GRK1 GRK2 GRK3 GRK4 GRK5 GRK6 GRK7 GRM1 GRM3 GRM5 GRM6 GSK3A GSK3B GSTM2 GSTM3 GYS1 GYS2 H2AC25
H2AC6 H2AZ1 H2AZ2 H2BC1 H2BC17 H2BC18 H2BC9 H3-3A H3-3B H3-4 H3-5 H3-7 H3C1 H3C10 H3C11 H3C12 H3C2 H3C3 H3C4 H3C6 H3C7 H3C8 H4C1 H4C11 H4C12
H4C13 H4C14 H4C15 H4C16 H4C2 H4C3 H4C4 H4C5 H4C6 H4C7 H4C8 H4C9 HACE1 HAND1 HBEGF HCK HDAC1 HDAC2 HDAC4 HDAC5 HDAC6 HDAC9 HELZ2 HGF HGS
HIF1A HIF3A HIPK2 HK1 HMGA2 HMGB2 HMGCS2 HNF4A HNRNPU HPCA HPCAL4 HPGDS HPRT1 HPS3 HRAS HSF1 HSF2 HSF4 HSFX1 HSFX2 HSP90AA1 HSP90AB1 HSP90B1 HSPA1A HSPA1B
HSPA1L HSPA2 HSPA5 HSPA8 HSPB1 HSPB2 HSPB3 HSPBP1 HSPG2 HTR2A HTT HUNK IDH1 IDH2 IFI44 IGDCC3 IGF1 IGF1R IGF2 IGF2BP3 IGF2R IGFBP2 IGFBP3 IGFBP4 IGFBP7
IGHMBP2 IGHV3-11 IGHV3-15 IGHV3-43D IGHV4-38-2 IGLL5 IHH IKBKB IKBKG IL13 IL16 IL36A IL36B IL36G IL36RN IL37 IL38 IL4 IL6 ILK ILKAP IMPDH1 IMPDH2 ING5 INHA
INHBA INHBB INHBC INHBE INPP4B INPP5B INPP5D INPP5E INPP5J INPP5K INPPL1 INS INS-IGF2 INSR INSRR INVS IP6K1 IP6K2 IP6K3 IPMK IRAK4 IRS1 IRS2 IRS4 ITGA3
ITGA4 ITGAV ITGB1 ITGB2 ITGB3 ITGB7 ITGB8 ITPKB ITPKC ITPR1 ITPR2 ITSN1 ITSN2 IWS1 JAG1 JAG2 JAK1 JAK2 JUN JUP KANK1 KANK2 KANK3 KANK4 KAT2A
KAT2B KAT6A KAT6B KCNIP4 KCTD12 KCTD20 KDM5A KDM5B KDM6A KDM6B KDR KEAP1 KIAA1614 KIF11 KIF13A KIF13B KIF15 KIF16B KIF17 KIF18A KIF18B KIF19 KIF1A KIF1B KIF20A
KIF20B KIF21B KIF22 KIF24 KIF26A KIF26B KIF2A KIF2B KIF2C KIF3A KIF3C KIF5A KIF5B KIF5C KIF6 KIFC1 KIFC2 KIFC3 KIRREL1 KIRREL2 KIRREL3 KIT KITLG KLF4 KLHDC1
KLHDC8A KLK3 KMT2B KMT2D KPNA3 KPNA4 KRAS LAG3 LAMC2 LCK LCP1 LDHA LEF1 LEFTY1 LEFTY2 LGR5 LIN28B LLGL1 LLGL2 LMNA LMNB1 LMNB2 LNX1 LNX2 LOC102724560
LONRF2 LRCH2 LRFN5 LRGUK LRIT1 LRIT3 LRP6 LRRC1 LRRC15 LRRC49 LRRC7 LRRK1 LRRK2 LRRN3 LYN LZTR1 MAF1 MAGI3 MAP1A MAP1B MAP1LC3A MAP2 MAP2K1 MAP2K2 MAP2K3
MAP2K4 MAP2K5 MAP2K6 MAP2K7 MAP3K1 MAP3K14 MAP3K15 MAP3K5 MAP3K6 MAP3K8 MAP3K9 MAP4K1 MAP4K2 MAP4K3 MAP4K5 MAPK1 MAPK10 MAPK11 MAPK12 MAPK13 MAPK14 MAPK15 MAPK3 MAPK4 MAPK6
MAPK7 MAPK8 MAPK9 MAPKAP1 MAPKAPK2 MAPKAPK3 MAPKAPK5 MCL1 MDK MDM2 MDM4 MDN1 MEAF6 MEAK7 MEF2A MEF2C MEF2D MELK MET MGMT MGST1 MIB1 MIB2 MINDY1 MITF
MKI67 MKRN1 MLST8 MMP11 MMP12 MMP15 MMP16 MMP17 MMP2 MMP20 MMP24 MMP25 MMP27 MMP3 MMP8 MMP9 MOS MOSPD1 MOSPD3 MPDZ MPP1 MPP2 MPP3 MPP4 MPP7
MPPED2 MRAS MRPL16 MS4A2 MSH6 MSTN MT-CO2 MTCP1 MTOR MYC MYCN MYD88 MYF5 MYH11 MYH7B MYL12A MYL12B MYL9 MYLK4 MYO15A MYOD1 MYOG MYSM1 NAP1L1 NAP1L2
NAP1L3 NAP1L5 NAV3 NCAM1 NCK1 NCK2 NCKAP1 NCKAP1L NCOR1 NCOR2 NDE1 NDUFS1 NEDD4 NEDD4L NEGR1 NEK2 NEK6 NEK7 NES NF1 NF2 NFAT5 NFE2L1 NFE2L2 NFKB1
NFKB2 NFKBIA NFKBIB NFKBID NFKBIE NFKBIZ NGDN NGF NHERF1 NHERF2 NHERF4 NIM1K NKX3-1 NME8 NODAL NOS1 NOS2 NOS3 NOTCH1 NOTCH2 NOTCH2NLA NOTCH3 NPAS1 NPAS3 NPHP3
NPRL2 NPRL3 NR1H2 NR1H3 NR3C1 NR4A1 NRAS NRG1 NTF3 NTF4 NTRK2 NTRK3 NUAK1 NUDT14 NUMB NUMBL NUP160 OCRL OGT ORC4 ORC6 OS9 OVOL3 OXSR1 P4HB
PAFAH1B1 PAG1 PAK1 PAK2 PAK3 PAK4 PAK5 PALLD PALS1 PALS2 PAPLN PARD3 PARD3B PARD6A PARD6B PARD6G PARK7 PARP1 PARP2 PARVA PASK PATJ PAX3 PCK1 PDCD4
PDCD6 PDE3A PDE3B PDGFB PDGFC PDGFD PDGFRA PDGFRB PDIA3 PDIK1L PDK1 PDK2 PDK3 PDK4 PDLIM5 PDP1 PDP2 PDPK1 PDZD11 PDZD2 PDZD7 PDZK1 PEX11B PFKFB2 PGR
PHF20 PHKG1 PHKG2 PHLPP1 PHLPP2 PI3 PI4KA PI4KB PIANP PIDD1 PIGA PIGF PIK3AP1 PIK3C2A PIK3C2B PIK3C2G PIK3C3 PIK3CA PIK3CB PIK3CD PIK3CG PIK3R1 PIK3R2 PIK3R3 PIK3R4
PIK3R5 PIK3R6 PIKFYVE PIM1 PIM2 PIM3 PIN1 PINK1 PIP4K2A PKLR PKM PKMYT1 PKN1 PKN2 PKP1 PKP2 PKP3 PKP4 PLCB1 PLCB2 PLCB3 PLCB4 PLCD1 PLCD3 PLCD4
PLCE1 PLCG1 PLCG2 PLCH1 PLCH2 PLCL1 PLCL2 PLCZ1 PLD1 PLD2 PLD5 PLEK PLEKHF2 PLEKHO1 PLPPR5 PML PNCK PNMA8B POLE POLR2L POTEF POU5F1 PP2D1 PPARD PPARG
PPARGC1A PPEF1 PPEF2 PPM1A PPM1B PPM1D PPM1E PPM1F PPM1G PPM1K PPM1L PPM1N PPP1CA PPP1CB PPP1CC PPP1R12A PPP1R16B PPP1R3A PPP2CA PPP2CB PPP2R1A PPP2R1B PPP2R2A PPP2R2B PPP2R2C
PPP2R2D PPP2R3A PPP2R3B PPP2R3C PPP2R5A PPP2R5B PPP2R5C PPP2R5D PPP2R5E PPP3CA PPP3CB PPP3CC PPP3R1 PPP3R2 PPP4C PPP5C PPP5D1P PPP6C PPTC7 PRDM1 PREX2 PRKAA1 PRKAA2 PRKAB1 PRKACA
PRKACB PRKACG PRKAG2 PRKAR1A PRKAR1B PRKCD PRKCE PRKCZ PRKDC PRKN PRKX PRMT6 PRODH2 PROM1 PROM2 PRR5 PSEN1 PSKH1 PSKH2 PTCH1 PTEN PTGS2 PTK2 PTK2B PTK6
PTPA PTPN1 PTPN11 PTPN12 PTPN13 PTPN14 PTPN18 PTPN2 PTPN20 PTPN21 PTPN22 PTPN23 PTPN3 PTPN4 PTPN5 PTPN6 PTPN7 PTPN9 PTPRA PTPRB PTPRC PTPRD PTPRE PTPRF PTPRG
PTPRH PTPRJ PTPRK PTPRM PTPRN PTPRN2 PTPRO PTPRQ PTPRR PTPRS PTPRT PTPRU PTPRZ1 PXN PYCR3 RAB11A RAB11B RAB12 RAB14 RAB25 RAB2A RAB2B RAB31 RAB39A RAB39B
RAB42 RAB4A RAB4B RAB5A RAB7A RAB9B RABGEF1 RABL2A RABL2B RAC1 RAC2 RAC3 RAD51 RAD51B RAD51C RAD51D RAF1 RALA RALB RALGDS RAP1A RAP1B RAP2A RAP2B RAP2C
RASA1 RASA2 RASA3 RASA4 RASA4B RASAL1 RASD1 RASD2 RASGEF1B RASGRF1 RASGRF2 RASGRP1 RASGRP2 RASGRP4 RASL10A RASL10B RASL11A RASL11B RASL12 RB1 RBPJ RBSN REL RELA RELN
REM1 REM2 RERG RERGL RESP18 RET REXO2 RGS1 RGS10 RGS11 RGS12 RGS13 RGS14 RGS16 RGS17 RGS18 RGS19 RGS2 RGS20 RGS21 RGS3 RGS4 RGS5 RGS6 RGS7
RGS8 RGS9 RHBDL3 RHEB RHEBL1 RHO RHOA RHOB RHOBTB1 RHOBTB2 RHOBTB3 RHOC RHOD RHOF RHOG RHOH RHOJ RHOQ RHOT1 RHOT2 RHOU RHOV RICTOR RIPK4 RIT1
RIT2 RNASE1 RNASEL RND1 RND2 RND3 RNF115 RNF43 RPE RPL10 RPL10A RPL10L RPL5 RPS27A RPS6 RPS6KA2 RPS6KB1 RPS6KB2 RPTOR RRAD RRAGA RRAGB RRAGC RRAGD RRAS
RRAS2 RSU1 RTN4R RXRG RYBP S1PR1 S1PR3 SAE1 SAMD5 SAMSN1 SART3 SASH1 SASH3 SCN1A SCRIB SDCCAG8 SDHC SDK2 SEC23A SEC23B SEC24C SEC24D SERPINA1 SERPINA4 SERPINB7
SERPINB8 SESN1 SESN2 SESN3 SETD1A SETD1B SETD2 SFN SFRP1 SGK1 SGK2 SGK3 SH2B1 SH2B2 SH2D1A SH2D1B SH3BP2 SH3PXD2A SH3RF1 SHANK1 SHANK2 SHC1 SHC2 SHC3 SHC4
SHH SHROOM2 SIK1 SIK2 SIK3 SIL1 SIRT1 SIRT5 SKP1 SKP2 SLC11A1 SLC11A2 SLC17A6 SLC25A16 SLC2A1 SLC2A11 SLC2A14 SLC2A2 SLC2A3 SLC2A4 SLC2A5 SLC2A7 SLC2A9 SLC33A1 SLC33A2
SLC37A1 SLC37A2 SLC37A3 SLC37A4 SLF1 SLIT2 SLIT3 SMAD1 SMAD2 SMAD3 SMAD4 SMAD5 SMAD6 SMAD7 SMAD9 SMARCA4 SMARCB1 SMARCC1 SMG1 SMO SMYD3 SNAI1 SNAI2 SNCA SNX12
SNX8 SOCS1 SOCS5 SOCS6 SOD1 SOD2 SORD SOS1 SOS2 SOX10 SOX2 SOX21 SOX30 SOX4 SPG7 SPMIP3 SPRED1 SPRED2 SPRY1 SPRY2 SPTAN1 SRC SREBF1 SRF SRPK2
SSB SSH1 SSH2 SSH3 STARD8 STAT1 STAT2 STAT3 STAT4 STAT5A STAT5B STAT6 STIL STK11 STK17A STK17B STK24 STK25 STK26 STK3 STK32A STK32B STK32C STK38 STK38L
STK39 STK4 STK40 STS STUB1 STXBP1 STXBP4 STXBP5 STXBP5L STXBP6 SUFU SYAP1 SYNGAP1 SYNJ1 SYNJ2 SYNJ2BP SYNRG SYT1 TAB1 TAF7 TAF7L TAMALIN TANC2 TBC1D4 TBC1D7
TBKBP1 TBX3 TCF7 TCF7L1 TCF7L2 TCL1A TCL1B TEN1-CDK3 TERT TESC TGFB1 TGFB1I1 TGFB2 TGFB3 THEM4 TIMELESS TIMP2 TIMP3 TJP1 TLN1 TLR1 TLR10 TLR2 TLR3 TLR4
TLR5 TLR6 TLR7 TLR9 TLX1 TLX3 TMEM135 TNF TNFRSF10B TNK2 TNKS TNKS2 TNS1 TNS2 TNS3 TNS4 TONSL TOX2 TP53 TP53RK TP63 TPI1 TRAF3 TRAF4 TRAF6
TRAF7 TRAK2 TRAP1 TRH TRIB1 TRIB2 TRIB3 TRIM2 TRIM23 TRIM3 TRIM63 TRIP10 TRRAP TSC1 TSC2 TSSK1B TSSK2 TSSK3 TSSK4 TSSK6 TTC3 TTYH1 TUBA1A TUBB2B TWIST1
TYR UAP1 UAP1L1 UBA2 UBA52 UBE2A UBE2B UBE2C UBE2D1 UBE2D2 UBE2D3 UBE2D4 UBE2E1 UBE2E2 UBE2E3 UBE2G1 UBE2I UBE2J1 UBE2K UBE2L3 UBE2L6 UBE2N UBE2O UBE2R2 UBE2S
UBE2T UBE2U UBE2W UBE2Z UBE3B UBR5 UCHL1 UCK1 UCK2 UCKL1 UGP2 ULK3 USH1C USP32 USP46 USP8 UXS1 VAMP2 VAPA VAPB VASP VAV1 VAV2 VAV3 VCL
VCP VDR VEGFA VEGFC VIM VPREB1 VPS35 WAS WASL WDFY1 WDFY2 WDR18 WDR62 WDR64 WDTC1 WEE1 WHRN WNT1 WNT2 WNT2B WNT3 WNT3A WNT4 WNT5A WNT5B
WNT9A WNT9B XBP1 XDH XIAP XPO1 XPO5 XRCC3 YAP1 YBX1 YES1 YPEL5 YWHAB YWHAE YWHAG YWHAH YWHAQ YWHAZ YY1 ZBTB18 ZBTB42 ZEB1 ZEB2 ZFAND4 ZFAND5
ZFP36L1 ZFYVE1 ZFYVE19 ZHX2 ZIC4 ZMAT3 ZNF217 ZNF219 ZNF532 ZNF536 ZNF540 ZNF572 ZNF609 ZNF622 ZNF672 ZNF695
